# N-hydroxyarylamine O-acetyltransferase activity

Organism: Homo sapiens
Source: Gene Ontology annotations
Aspect: molecular function
Evidence codes: EXP inferred from experiment; IDA direct assay; IEA electronic annotation

Catalysis of the reaction: acetyl-CoA + an N-hydroxyarylamine = CoA + an N-acetoxyarylamine.

Genes annotated directly (2):
- NAT1 (N-acetyltransferase 1): enables, IDA PMID:9168895; IEA
- NAT2 (N-acetyltransferase 2): enables, EXP PMID:12222688; IDA PMID:7915226; IEA

Identifier: GO:0046990
Parent terms: is a O-acetyltransferase activity
